# lgals3

Organism: Homo sapiens
Source: Harmonizome dataset GeneRIF Biological Term Annotations
Set type: biological term
Association: gene-biological term associations from literature-supported statements describing functions of genes
Measurement: association by literature curation

lectin, galactoside-binding, soluble, 3. This gene encodes a member of the galectin family of carbohydrate binding proteins. Members of this protein family have an affinity for beta-galactosides. The encoded protein is characterized by an N-terminal proline-rich tandem repeat domain and a single C-terminal carbohydrate recognition domain. This protein can self-associate through the N-terminal domain allowing it to bind to multivalent saccharide ligands. This protein localizes to the extracellular matrix, the cytoplasm and the nucleus. This protein plays a role in numerous cellular functions including apoptosis, innate immunity, cell adhesion and T-cell regulation. The protein exhibits antimicrobial activity against bacteria and fungi. Alternate splicing results in multiple transcript variants.[provided by RefSeq, Oct 2014] (NCBI Entrez Gene Database, 3958)

Genes (8):
DDOST FOXP3 LGALS3 LGMN LRRC32 PRKCSH RUNX1 RUNX2
